hsa-miR-4645-3p
Homo sapiens, Harmonizome dataset TargetScan Predicted Nonconserved microRNA Targets

Link: http://www.targetscan.org/cgi-bin/targetscan/vert_70/targetscan.cgi?mirg=hsa-miR-4645-3p
Set type: microRNA
Association: target gene-microRNA associations predicted using nonconserved miRNA seed sequences
Measurement: association by computational motif search

Genes (348):
HINT3, ATF1, ZNF492, UGT2A3, UPRT, MRNIP, ZNF273, ZNF596, ZNF564, SRPK1, ZNF680, ZNF681, RPGRIP1L, MUC15, CAMSAP2, ZNF98, ENTHD1, AQR, PRPSAP2, SAMSN1, SLMAP, CCT8, C4BPA, RAD23B, ZNF708,
TBCE, NXNL2, CARD6, COMMD10, USP43, ZNF45, ABT1, PRKAB1, NOX1, HDX, CDC42SE2, PRKACB, CAPN2, SYS1, HDIP1, GPR68, BCL2L14, TOMM70, IGDCC3, SPDYA, NUP58, DCTN6, LRP12, EDN3, TSTD3P,
URI1, VWA5A, LRIG1, PPP5D1P, RBM44, OR2H1, TRMT10A, CENPQ, TTC7B, MTOR, MPDZ, IL7, WDR45B, DPP10, KRT77, PWP2, AKR1D1, ZMYM6, FAM241A, ZNF225, TCFL5, TRIM5, NAPEPLD, TKTL1, NAPG,
IPO13, SPTY2D1, PDE6H, VCF2, PRC1, DCP2, TIFA, OLAH, STYK1, BCLAF1, PARP4, TMPRSS11BNL, FBXO6, XDH, TMEM59, ANKRD10, RBL2, PDE8A, TTPA, CLXN, SCAI, ZNF100, PET117, PAWR, ZNF148,
MBNL2, INPP4B, DNAJC10, E2F3, ACADM, TMEM167A, HEATR5B, TAF9B, CLTC, WDR64, C16orf95, MAP2K1, DDX23, CCDC15, DGKE, DCAF10, IL33, RBPMS2, LUM, ASCC3, LIPH, CHRNB1, SMIM13, VGLL2, SOHLH2,
LAGE3, ZNF257, C3orf38, MRPS9, YME1L1, GLRA2, CCDC169-SOHLH2, FANCM, PDP1, PFKM, ASB4, TXNRD3, PDXK, DPP6, MED4, PTGR2, CDKN2AIP, LOC100506688, NBEAL1, TRAPPC10, ZNF431, DHX33, P2RY6, CENPK, P2RY14,
ZNF430, TMEM135, ZFY, RPAP2, UFM1, DEK, APH1B, CCDC174, HAPLN4, TMEM87B, S1PR1, NAP1L5, ZNF714, SLC30A5, NOD2, RIPK2, MFF, ZNF506, MAPK6, IER3, CXCL13, FAT1, CD200R1, TMEM179B, OTOGL,
MELK, WRN, TM2D2, STAG3L1, OMG, FLVCR1, ACLY, ATOSA, REEP5, CATSPERG, CYBRD1, PAFAH1B1, PSMA3, CCDC9, DDX52, SPRTN, SNRNP48, CFAP74, CMTM6, FLJ44635, RAPGEF3, TGIF1, PCNP, KIAA1143, FAABTP,
TFAP2A, GPN2, PELI2, SLC35C1, POLR3F, ALDH8A1, CSF2RB, SORCS1, DNTT, ARL5B, HM13, TRIM64B, TRIM64, LRRK2, PABPC5, DSG4, AIMP1, PALLD, TRPC6, MRPL30, JADE3, PIGN, WDR37, ATP13A4, MCMDC2,
DPY19L4, DDIT3, TSC22D2, MAP3K15, LAMP2, GAD1, OLFM3, CALB1, ABCB5, MAP2K4, RASSF3, MPZL2, OGFOD3, HIBCH, MCMBP, FRS2, SNCA, DAZL, ZNF300, MYLK3, TAF4B, NEDD9, PLG, PCCB, TM7SF3,
GCNT2, MYOCD, CAAP1, PSMC2, ARK2N, REL, MID1, IKBIP, RPP30, GMFB, BHMT2, KCTD6, PPIA, ZFP91, UBE2W, TMEM86A, ABCG2, TLR2, ANGEL2, MANEA, APAF1, RBM43, ARHGAP26, CSNK1G3, ASCC1,
ARF3, PLEKHA8, VASH2, ZNF91, REST, STOM, ZZZ3, SSBP2, FOXJ2, CYBB, SEMA3E, RNF2, HSD3B2, RNASEL, NSL1, NPRL2, SYBU, CDH9, PADI1, GNAQ, PVR, MAP3K13, FPR3, SAXO6, EBAG9,
OSGIN2, PDCD6IP, VPS13C, WTAP, RNF125, INMT, KISS1R, EMP1, TASL, MOB1B, LINGO2, SIKE1, PLS1, RCC2, SLC51A, MAP1LC3B, ZBTB1, TPP1, SLC30A10, ZXDA, TFAM, CUL4B, TBC1D22B, CAP2, ST3GAL6,
ZPBP2, BRPF1, RAB27A, C10orf105, NTRK2, MIMS2, DPY30, CYLD, VPS36, HMCN1, SOX10, GRK5, GIMAP1, NEU1, HADH, PLXDC1, UNC93B1, SNAPC1, RASGRP1, ACSL3, FAM114A1, STIM2, ENSA
